microRNA set: GLRB
Species: Homo sapiens
Database: miEAA, NPInter mature

microRNAs (28):
hsa-miR-105-3p, hsa-miR-106a-3p, hsa-miR-1227-3p, hsa-miR-1284, hsa-miR-144-3p, hsa-miR-16-1-3p, hsa-miR-16-2-3p, hsa-miR-18a-3p, hsa-miR-18b-3p, hsa-miR-205-3p, hsa-miR-20b-3p, hsa-miR-224-3p, hsa-miR-2278, hsa-miR-31-3p, hsa-miR-3149, hsa-miR-324-3p, hsa-miR-34c-3p, hsa-miR-369-3p, hsa-miR-409-3p, hsa-miR-4282, hsa-miR-4328, hsa-miR-452-3p, hsa-miR-522-3p, hsa-miR-579-3p, hsa-miR-625-3p,
hsa-miR-655-3p, hsa-miR-675-3p, hsa-miR-764
